Coffin-Siris syndrome
Xenopus tropicalis, Alliance of Genome Resources disease annotations

An autosomal dominant intellectual developmental disorder that is characterized by mental retardation associated with coarse facial features, hypertrichosis, sparse scalp hair, and hypoplastic or absent fifth fingernails or toenails.

Identifier: DOID:1925
Synonyms: Coffin Siris/intellectual disability; CSS; dwarfism-onychodysplasia; fifth digit syndrome; short stature-onychodysplasia
Parent terms: is a autosomal dominant intellectual developmental disorder; is a syndrome; is a hypertrichosis; is a Facies; is a Congenital Hand Deformities; is a Micrognathism; is a Multiple Abnormalities
Child terms with annotated genes: Coffin-Siris syndrome 1 (2); Coffin-Siris syndrome 2 (2); Coffin-Siris syndrome 3 (1); Coffin-Siris syndrome 4 (1); Coffin-Siris syndrome 9 (1); Coffin-Siris syndrome 6 (1); Coffin-Siris syndrome 8 (1); Coffin-Siris syndrome 5 (1); Coffin-Siris syndrome 7 (1); Coffin-Siris syndrome 12 (1); Coffin-Siris syndrome 10 (1); Coffin-Siris syndrome 11 (1)
Evidence codes: IEA electronic annotation

Associated genes (9):
- smarcd1 (SWI/SNF related BAF chromatin remodeling complex subunit D1): implicated via orthology, IEA based on Bap60 (Dme)
- arid1b (AT-rich interaction domain 1B): implicated via orthology, IEA based on ARID1B (Hsa)
- sox11 (SRY-box 11): implicated via orthology, IEA based on sox11a (Dre)
- arid1a (AT-rich interaction domain 1A): implicated via orthology, IEA based on Arid1a (Mmu)
- smarcc2 (SWI/SNF related BAF chromatin remodeling complex subunit C2): implicated via orthology, IEA based on mor (Dme)
- bicra (BRD4 interacting chromatin remodelling complex associated protein): implicated via orthology, IEA based on Bicra (Dme)
- smarcc1 (SWI/SNF related BAF chromatin remodeling complex subunit C1): implicated via orthology, IEA based on mor (Dme)
- phf10 (PHD finger protein 10): implicated via orthology, IEA based on e(y)3 (Dme)
- smarcd2 (SWI/SNF related BAF chromatin remodeling complex subunit D2): implicated via orthology, IEA based on Bap60 (Dme)

Further genes annotated to more specific terms (6):
arid2, dpf2, smarca4, smarcb1, smarce1, sox4
